# SRRM1

Organism: Homo sapiens
Source: miEAA, miRTarBase mature

microRNAs (7):
- hsa-miR-1-3p
- hsa-miR-324-5p
- hsa-miR-326
- hsa-miR-4282
- hsa-miR-499a-3p
- hsa-miR-499b-3p
- hsa-miR-760
